Set: response to glucose
Species: Homo sapiens
Database: Harmonizome dataset GO Biological Process Annotations 2023
Description: Any process that results in a change in state or activity of a cell or an organism (in terms of movement, secretion, enzyme production, gene expression, etc.) as a result of a glucose stimulus. (Gene Ontology, GO_0009749)
Link: http://amigo.geneontology.org/amigo/term/GO_0009749
Set type: biological process
Association: gene-biological process associations from curated gene annotations
Measurement: association by literature curation

Genes (47):
SOX4, PRKAA2, KCNB1, GAS6, PDK3, THBS1, XBP1, HNF4A, LIN28A, RACK1, GYS2, IRS2, PCK2, ZBTB20, PAX2, LCP1, PCK1, NEUROD1, TCF7L2, EIF2B1, APOA2, UCP2, ZBED3, KLRG1, SLC39A14,
ADCY8, VAMP2, PRKACA, TRA2B, PRKAA1, ZNF236, SELENOS, EIF2B3, GPER1, SELENOT, SLC30A8, PFKL, EIF2B5, IGF1R, KHK, CYP7A1, ERN1, UNC13B, GPLD1, ADIPOQ, EIF2B2, EIF2B4
